Organism: Homo sapiens
Source: Harmonizome dataset GO Biological Process Annotations 2025
Set type: biological process
Association: gene-biological process associations from curated gene annotations
Measurement: association by literature curation

Genes (31):
VPS37B, CHMP7, CHMP1A, VPS4A, RAB11A, CHMP6, VPS37C, VPS4B, IST1, STAM, VPS28, TSG101, CHMP2B, HGS, CHMP4C, MVB12B, MVB12A, VPS37D, STAM2, CHMP1B, VPS37A, VTA1, SNF8, CHMP2A, PDCD6IP,
CHMP4B, UBAP1, VPS25, VPS36, CHMP5, RNF103-CHMP3

Gene list: multivesicular body assembly
The aggregation, arrangement and bonding together of a set of components to form a multivesicular body, a type of late endosome in which regions of the limiting endosomal membrane invaginate to form internal vesicles; membrane proteins that enter the internal vesicles are sequestered from the cytoplasm. (Gene Ontology, GO_0036258)
Link: http://amigo.geneontology.org/amigo/term/GO:0036258
